Phenotype: absent tympanic ring
Species: Mus musculus
Database: Mouse Genome Informatics, Mammalian Phenotype annotations of single-gene genotypes
Description: missing the bony ring at the ear canal to which the tympanic membrane is attached
Identifier: MP:0003138
Parent terms: is a abnormal tympanic ring morphology

Genes whose perturbation gives this phenotype (10):
- Ece1 (endothelin converting enzyme 1): Ece1<tm1Reh>/Ece1<tm1Reh> PMID:9449665
- Ednra (endothelin receptor type A): Ednra<tm1Ywa>/Ednra<tm1Ywa> PMID:9449664; Ednra<tm1Ywa>/Ednra<tm1Ywa> PMID:15306564; Ednra<tm1Hku>/Ednra<tm1Hku> PMID:18199583
- Fgfr1 (fibroblast growth factor receptor 1): Fgfr1<tm2Jrt>/Fgfr1<tm2Jrt> PMID:12514106
- Foxi3 (forkhead box I3): Foxi3<tm1.2Akg>/Foxi3<tm1.2Akg> PMID:24650709; Foxi3<em1Ybz>/Foxi3<em1Ybz> PMID:37041148
- Gli2 (GLI-Kruppel family member GLI2): Gli2<tm1Alj>/Gli2<tm1Alj> PMID:9006072
- Gsc (goosecoid homeobox): Gsc<tm1Pgr>/Gsc<tm1Pgr> PMID:7555718; Gsc<tm1Bhr>/Gsc<tm1Bhr> PMID:7555726
- Ift140 (intraflagellar transport 140): Ift140<cauli>/Ift140<cauli> PMID:24009529
- Prrx1 (paired related homeobox 1): Prrx1<tm1Tex>/Prrx1<tm1Tex> PMID:7758948
- Tbx1 (T-box 1): Tbx1<tm1.1Dsr>/Tbx1<tm1.1Dsr> PMID:25209980
- Tfap2a (transcription factor AP-2, alpha): Tfap2a<tm1Will>/Tfap2a<tm1Will> PMID:8622766
